Organism: Homo sapiens
Source: Alliance of Genome Resources disease annotations
Evidence codes: IEP expression pattern

Associated genes (1):
- CD163 (CD163 molecule): marker, IEP PMID:19664628

Disease: Whipple disease
A chronic systemic infection by a gram-positive bacterium, Tropheryma whippelii, mainly affecting the SMALL INTESTINE but also the JOINTS; CARDIOVASCULAR SYSTEM; and the CENTRAL NERVOUS SYSTEM. The disease is characterized by fat deposits in the INTESTINAL MUCOSA and LYMPH NODES, malabsorption, DIARRHEA with fatty stools, MALNUTRITION, and ARTHRITIS.
Identifier: DOID:8476
Synonyms: intestinal lipodystrophy; Intestinal Lipophagic Granulomatosis; secondary non-tropical sprue; Whipple's disease
Parent terms: is a intestinal disease; is a actinomycosis; is a Malabsorption Syndromes
